Embryonal sarcoma
Homo sapiens, Enrichr library Rare Diseases GeneRIF Gene Lists

Set type: genes associated with a disease
Resource: https://www.ncbi.nlm.nih.gov/gene/about-generif

Genes (158):
ACKR3, ACTL6A, AGER, AKT1, ALK, AMER1, AP2B1, APEX1, ATM, ATRX, BMP4, BRAF, CAV1, CAV3, CAVIN4, CCNB1, CCND1, CCND2, CD226, CD248, CDH3, CDK1, CDK4, CHRNA1, CHRNG,
CNTNAP3, CRKL, CRX, CTNNB1, CXCL11, CXCL12, CXCR3, CXCR4, DAG1, DICER1, DLK1, DMD, DNMT3B, DPPA2, DPPA4, DUX4L1, EFNB2, EGFR, ELMO1, ENG, EPHA3, EPHB4, EPO, EPOR, EWSR1,
EZH2, FBN2, FBXO32, FEM1A, FGFR1, FGFR3, FGFR4, FOXF1, FOXM1, FOXO1, FRZB, FSHMD1A, GLI1, GPC3, HDAC4, HGF, HMGA2, HMOX1, HPSE, HRAS, IGF1R, IGF2, IGF2BP2, IGFBP2, IL4,
ILK, JARID2, JUP, KCNA3, KCNA5, KIT, KLRK1, KRAS, LEF1, LMO4, MALAT1, MAP2K1, MAP2K2, MAP2K4, MAPK8, MCL1, MDM2, MDM4, MEF2D, MEG3, MET, MIR204, MIR206, MIR214, MIR27A,
MTOR, MYB, MYC, MYCN, MYOD1, MYOG, NAMPT, NCOA1, NCOA2, NELL1, NES, NEU2, NKX2-2, NOG, NOTCH3, NR0B1, NRAS, PARP1, PAX2, PAX3, PAX5, PAX7, PAX8, PDPK1, PDPN,
PEG3, PHOX2B, PIK3CA, PLK1, PMAIP1, PROM1, PTCH1, PTPN11, RASGRF1, RB1, RMST, ROR1, SALL4, SGCA, SMAD4, SMARCB1, SMYD1, SNAI1, SPRY1, TBXT, TCF3, TDP1, TERT, TP53, TSPAN31,
VEGFA, VGLL2, WNT3A, WT1, WWTR1, YAP1, YBX1, YES1
